# GDPD1

Organism: Homo sapiens
Source: Enrichr library BioPlex 2017
Set type: proteins that physically interact with the named protein or belong to its complex
Resource: http://bioplex.hms.harvard.edu/

Genes (27):
- HBA2 (hemoglobin subunit alpha 2)
- APOA1 (apolipoprotein A1)
- APOA2 (apolipoprotein A2)
- SERPINA3 (serpin family A member 3)
- AHSG (alpha 2-HS glycoprotein)
- IGHG2 (immunoglobulin heavy constant gamma 2 (G2m marker))
- KNG1 (kininogen 1)
- IGHG1 (immunoglobulin heavy constant gamma 1 (G1m marker))
- IGHA1 (immunoglobulin heavy constant alpha 1)
- SERPINA1 (serpin family A member 1)
- ORM1 (orosomucoid 1)
- ORM2 (orosomucoid 2)
- HP (haptoglobin)
- HBB (hemoglobin subunit beta)
- TSPAN5 (tetraspanin 5)
- A1BG (alpha-1-B glycoprotein)
- C3 (complement C3)
- A2M (alpha-2-macroglobulin)
- CP (ceruloplasmin)
- C4A (complement C4A (Chido/Rodgers blood group))
- APOA4 (apolipoprotein A4)
- ITIH2 (inter-alpha-trypsin inhibitor heavy chain 2)
- CFB (complement factor B)
- TF (transferrin)
- HPX (hemopexin)
- HBD (hemoglobin subunit delta)
- ALB (albumin)
